positive regulation of early endosome to late endosome transport
Danio rerio, Gene Ontology annotations

Any process that activates or increases the frequency, rate or extent of early endosome to late endosome transport.

Identifier: GO:2000643
Parent terms: is a positive regulation of intracellular transport; is a regulation of early endosome to late endosome transport
Regulates: positively regulates early endosome to late endosome transport
Aspect: biological process
Evidence codes: IBA biological aspect of ancestor

Genes annotated directly (2):
- msna (moesin a): involved in, IBA
- msnb (moesin b): involved in, IBA
